Organism: Homo sapiens
Source: Harmonizome dataset CTD Gene-Chemical Interactions
Set type: chemical
Association: gene-chemical associations by manual literature curation
Measurement: association by literature curation

Genes (300):
ABCA1, ABCB11, ABCC2, ABCC9, ABCG1, ACAA2, ACADL, ACADVL, ACO2, ACOT7, ACOX1, ACTA2, ADIPOQ, ADIPOR1, ADIPOR2, ADRB3, AGPS, AGT, AGTR1, AGTR2, AKT1, ALDH9A1, ANXA1, ANXA2, APC2,
APOB, APOE, APP, AQP2, AQP8, ARG1, ATP2A2, ATP5PF, BAX, BCL2, BECN1, BGLAP, CA1, CA2, CASP3, CASP9, CAT, CAV1, CAV2, CAVIN1, CCL11, CCL2, CCL5, CCN2, CCNA2,
CCNB1, CCND1, CCND2, CCND3, CCNE1, CCR7, CD1A, CD36, CD40, CD80, CD86, CDH1, CDK2, CDK4, CDKN1A, CDKN1B, CFLAR, CGB3, CHRNA4, COL6A1, COL6A2, CPT1B, CPT2, CREB1, CRP,
CRYAB, CSN2, CTNNB1, CX3CL1, CX3CR1, CXCL12, CXCL8, CYB5A, CYBA, CYP17A1, CYP2B6, CYP2C8, CYP2D6, CYP3A4, DECR1, DLD, ECE1, ECI1, EDN1, EDNRA, EDNRB, EGF, EGFR, EGLN1, EGLN2,
EGLN3, EIF4EBP1, EIF5A, ENO1, ENO3, ESR2, ETFA, ETFB, ETFDH, F2, FABP4, FABP5, FGG, FLNA, FN1, FOXA2, FOXO1, FTL, G6PC1, GAPDH, GATA3, GCK, GDF15, GFAP, GNB1,
GNB3, GOT2, GSK3B, GSN, GSTA2, GSTP1, GYS2, HMOX1, HPGD, HPGDS, HSD11B1, HSD17B12, HSD3B2, HSP90B1, HSPA5, HSPB1, HSPD1, IAPP, ICAM1, ICAM3, IFNG, IGF1, IGF1R, IGF2R, IGKC,
IKBKB, IL10, IL12A, IL12B, IL13, IL18, IL1B, IL4, IL5, IL6, INS, INSR, IRS2, ITGA2B, ITGA5, ITGB1, ITGB3, KEAP1, KLF2, LAMB2, LAMP1, LASP1, LDHB, LEP, LGALS1,
LIPE, LMNA, LPIN1, LPL, LRP1, MAP2K1, MAP2K2, MAPK1, MAPK3, MDH2, MKI67, MMP2, MMP9, MPO, MSN, MT-CO1, MTOR, MUC5AC, MYC, MYH9, NAMPT, NCF1, NCF2, NCOA1, NEUROD1,
NFATC2, NFE2L2, NFKBIA, NID1, NOS2, NOS3, NQO1, NR1H3, NR3C1, P4HB, PCK1, PCK2, PCNA, PDGFRB, PDIA3, PDX1, PFKM, PKLR, PLIN1, PLIN2, PNPLA2, PPARA, PPARD, PPARG, PPARGC1A,
PRDX2, PRKAA1, PRKCA, PRKCB, PTEN, PTGS2, PTK2, PYGM, RAC1, RB1, RDH10, RELA, RETN, RHOA, RPS27A, RPS6, RPS6KB1, RXRA, RXRB, RXRG, SCARB1, SCD, SCP2, SDHA, SELE,
SERPINE1, SFTPB, SIRT1, SLC12A1, SLC12A2, SLC15A1, SLC2A2, SLC2A3, SLC2A4, SLCO1B1, SLCO1B3, SLCO2B1, SMAD2, SOCS3, SOD1, SOD2, SP1, SPTAN1, SREBF1, STAT1, STAT3, STK11, TAFAZZIN, TBXA2R, TF,
TFAM, TGFB1, TH, TLR2, TLR4, TNF, TNFRSF10B, TNFRSF11A, TNFSF11, TNNI3, TP53, TPM3, TPM4, TRPM6, TSC2, TUBB1, UBB, UCP1, UCP2, VCAM1, VDAC2, VEGFA, VIM, VLDLR, XBP1

Gene set: rosiglitazone
Link: http://ctdbase.org/detail.go?type=chem&acc=C089730
